# COPII-coated vesicle cargo loading

Organism: Homo sapiens
Source: Gene Ontology annotations
Aspect: biological process
Evidence codes: IBA biological aspect of ancestor; IDA direct assay; IEA electronic annotation; IGI genetic interaction; IMP mutant phenotype; ISS sequence or structural similarity

The formation of a macromolecular complex between the COPII coat proteins and proteins and/or lipoproteins that are going to be transported by the COPII vesicle to the Golgi.

Genes annotated directly (18):
- SEC23B (SEC23 homolog B, COPII component): involved in, IBA
- SAR1A (secretion associated Ras related GTPase 1A): involved in, IDA PMID:17499046; IDA PMID:18843296; IMP PMID:23433038; IEA
- SEC24D (SEC24 homolog D, COPII component): involved in, IDA PMID:17499046; IDA PMID:18843296; IBA; IEA
- SEC24B (SEC24 homolog B, COPII component): involved in, IDA PMID:17499046; IDA PMID:18843296; IBA; IEA
- SURF4 (surfeit 4): involved in, ISS (part of endoplasmic reticulum to Golgi vesicle-mediated transport; part of lipoprotein transport); IEA
- SEC24A (SEC24 homolog A, COPII component): involved in, IDA PMID:17499046; IDA PMID:18843296; IBA; IEA
- RAB1A (RAB1A, member RAS oncogene family): involved in, IMP PMID:17684057
- CIDEB (cell death inducing DFFA like effector b): involved in, ISS; IEA
- SEC31B (SEC31 homolog B, COPII component): involved in, IBA
- TBC1D20 (TBC1 domain family member 20): involved in, IMP PMID:17684057
- MIA2 (MIA SH3 domain ER export factor 2): involved in, IMP PMID:27170179
- MIA3 (MIA SH3 domain ER export factor 3): involved in, IMP PMID:27138255
- SEC31A (SEC31 homolog A, COPII component): involved in, IDA PMID:17499046; IDA PMID:18843296; IBA
- SEC13 (SEC13 homolog, nuclear pore and COPII component): involved in, IDA PMID:17499046; IDA PMID:18843296
- SEC23A (SEC23 homolog A, COPII component): involved in, IDA PMID:17499046; IDA PMID:18843296; IGI with UniProtKB:P15303 PMID:8898360; IBA
- SAR1B (secretion associated Ras related GTPase 1B): involved in, IMP PMID:23433038; IDA PMID:32358066; IDA PMID:33186557; IEA
- SCAP (SREBF chaperone): involved in, ISS
- SEC24C (SEC24 homolog C, COPII component): involved in, IDA PMID:17499046; IDA PMID:18843296; IBA; IEA

Identifier: GO:0090110
Synonyms: cargo loading into COPII vesicle; cargo loading into COPII-coated vesicle; cargo selection into COPII-coated vesicle
Parent terms: is a vesicle cargo loading; is a intracellular transport; part of COPII-coated vesicle budding
